Organism: Gallus gallus
Source: Gene Ontology annotations
Aspect: biological process
Evidence codes: IBA biological aspect of ancestor; IEA electronic annotation

Genes annotated directly (4):
- FBXO38 (F-box protein 38): involved in, IBA; IEA
- HSPD1 (heat shock protein family D (Hsp60) member 1): involved in, IEA
- KLHL22 (kelch like family member 22): involved in, IEA
- YWHAG (tyrosine 3-monooxygenase/tryptophan 5-monooxygenase activation protein gamma): involved in, IEA

GO term: positive regulation of T cell mediated immune response to tumor cell
Any process that activates or increases the frequency, rate, or extent of a T cell mediated immune response to tumor cell.
Identifier: GO:0002842
Synonyms: positive regulation of T cell mediated immune response to tumour cell; positive regulation of T lymphocyte mediated immune response to tumor cell; positive regulation of T-cell mediated immune response to tumor cell; positive regulation of T-lymphocyte mediated immune response to tumor cell; up regulation of T cell mediated immune response to tumor cell; up-regulation of T cell mediated immune response to tumor cell
Parent terms: is a positive regulation of T cell mediated immunity; is a positive regulation of immune response to tumor cell; is a regulation of T cell mediated immune response to tumor cell
Regulates: positively regulates T cell mediated immune response to tumor cell
